Organism: Homo sapiens
Source: Harmonizome dataset GeneSigDB Published Gene Signatures
Set type: PubMedID
Association: gene-PubMedID associations by PubMedID of publication reporting gene signature
Measurement: association by data aggregation

Genes (49):
CENPA, KIF2C, MSR1, TRAIP, WEE1, OIP5, CCL5, UBE2C, CEACAM1, IFIT1, BUB1B, POLD1, SPC25, SV2B, COPE, MCM3, NRAS, JCHAIN, CDC20, CD48, CD86, FOXM1, DUSP6, CCNB2, CCL4,
CX3CR1, CDC25C, PTP4A3, CDC6, LGALS1, CDKN3, MKI67, MYBL2, FCER2, EXO1, LY86, SBNO2, CCNB1, OSBPL1A, NCF2, CDK1, CYBB, SCGB2A2, SASH3, GALE, RNASE6, IGHM, KIF22, CCL3

Gene list: 12791645-Table3
Study: PMID:12791645
Link: http://genesigdb.org/genesigdb/signaturedetail.jsp?signatureId=12791645-Table3
